# Amplification of signal from the kinetochores

Organism: Homo sapiens
Source: miEAA, miRPathDB Reactome mature

microRNAs (17):
- hsa-miR-125a-5p
- hsa-miR-16-5p
- hsa-miR-192-5p
- hsa-miR-193b-3p
- hsa-miR-215-5p
- hsa-miR-216b-5p
- hsa-miR-3613-3p
- hsa-miR-3977
- hsa-miR-423-3p
- hsa-miR-5003-5p
- hsa-miR-633
- hsa-miR-6505-5p
- hsa-miR-6507-3p
- hsa-miR-6750-5p
- hsa-miR-6822-5p
- hsa-miR-885-5p
- hsa-miR-92a-3p
